Oral pharyngeal disorders
Homo sapiens, Enrichr library Rare Diseases AutoRIF ARCHS4 Predictions

Set type: genes associated with a disease
Resource: https://amp.pharm.mssm.edu/geneshot/

Genes (200):
GRAMD1A, ELL, IL1RN, GPR84, HLA-E, CD4, STX11, CMPK2, FMNL1, NUCB1, IL15RA, RIPK1, OASL, TMEM127, LAPTM5, DHX58, PILRA, TNIP1, RAB35, SLC2A6, CTSZ, SIRPA, PFKFB3, ISY1-RAB43, LILRB2,
SPSB1, SLAMF7, NFKB1, APOL3, IL4R, TEP1, LILRB5, LAMP1, ACOD1, NFKBIE, IRF5, TNFAIP8, RNF19B, IRF1, RASSF5, IRF9, PIM3, NIPAL4, MAPKAPK2, IFI35, SIGLEC1, RUNX3, PTPN1, TSPAN33, GADD45B,
PLEKHO2, SLC15A3, PPP1R18, ZNFX1, WDR81, CCR5, IL10, SOD2, FURIN, SRC, EHBP1L1, PARP10, VASP, SPHK1, MGAT1, METRNL, TMBIM1, CREG1, SBNO2, FLVCR2, RELB, ANXA11, RAB7B, FOSL2, ARAP1,
ADPRH, STAT6, GPR132, SOCS1, MYO9B, NFKB2, CTSB, CSK, AP5B1, CD40, NLRC5, IFIT3, UNC93B1, CCRL2, MOB3C, MYO1G, GBP2, TRIM25, AMPD3, NOD2, TRIP10, EMILIN2, C1QC, KMO, PARP12,
PRKCD, HCK, TNFRSF14, CEBPB, LILRB1, CD274, CTSH, ELF4, LCP2, ISG20, TICAM1, GAK, ABCD1, TAP1, SOCS3, PSAP, CHMP4B, IER3, MAP2K3, HELZ2, NEURL3, ARHGEF2, ADORA2A, TNFSF9, CYTH1,
PLAUR, MVP, RAPGEF1, USP12, TNFRSF1B, HLA-A, C1QA, LAP3, HCLS1, EHD1, FBRS, GRN, ARID5A, OGFR, CH507-9B2.1, OSCAR, IL10RA, FCGRT, CCL3L3, RHOG, NINJ1, BCL3, MAN2B1, SLC43A2, TOM1,
LACTB, TCIRG1, SQOR, PLEKHM2, CCL3, CXCL16, HLA-B, ZC3H12A, LITAF, APOL6, FTL, DUSP2, IRAK2, IRF7, ABTB2, N4BP1, KHNYN, CD68, CD163, MSC, PLEKHO1, TNF, GRINA, ICAM1, TYMP,
TNFAIP2, XXBAC-BPG116M5.17, ACSL1, KLF13, PML, PIK3AP1, STAT5A, TBC1D2B, IL27, ATF5, STK40, SLAMF1, DRAM1, DUSP5, MX2, MMP19, PIK3R5, IFIH1, SHFL, TRAF1, LGALS9, VAV1, OAS2, SUSD6, LILRB4
